# ZNF611 (zinc finger protein 611)

Organism: Homo sapiens
Source: ChEA3 tissue library, circulatory
Content: genes co-expressed with the factor in samples of this tissue

Co-expressed genes (300):
ZNF546, ZNF382, ZNF383, CATSPER2, ZNF891, ZNF347, AGO3, ZNF440, ZNF506, ZNF37BP, ADCY2, RP11-307A17.2, ZNF562, ZNF493, C5AR2, MCF2L2, CCDC30, ADGRF1, SAG, SLC35E3, ASPA, CTCFL, PIAS2, ZFP82, GABPB2,
FAM227A, MTO1, HLA-DQA1, CSMD3, ZNF788P, ZNF780A, TYW5, ZNF566, SLC35A3, PTBP2, KIF6, HELB, ATXN3, SLC27A5, ASB3, WFDC1, CCDC66, ARIH1, FAM221A, KRABD5, INO80D, SRGAP3, ALG11, DMAC2L, ZNF264,
BRAF, ZNF765, CA5B, CDKL5, ZNF529, WHAMMP3, KIR3DX1, RPS6KA5, MDM4, SLC14A2, CTD-2311M21.2, ZBTB20, ZNF141, ZNF555, SLC71A3P, SCAND2P, PUS7L, ZNF431, SLC25A16, TNRC6B, CYB5R5, MRPL42, RASEF, EFCAB6, ZNF224,
RP11-386I23.1, SPN, C15orf40, PDE6A, MAPKAPK5, GLB1L3, MMS22L, SUZ12P1, ZNF844, ZNF736, ZNF8, INPP5B, ZNF445, POLK, TTC39B, ZBTB25, ZNF708, C4BPB, ZNF273, TMEM236, SMAD2, THAP5, IYD, KCNV1, SCAI,
AL023806.1, ZNF774, ZNF568, DELEC1, KLRD1, C4orf36, AP4S1, RP11-455G16.1, ZNF791, RP11-226E21.4, RP11-33B1.1, CTD-2554C21.2, TCEANC2, MAGI2, CCDC125, GPATCH2L, ZNF667, GPR155, RGMA, STXBP4, GADL1, TEX9, ZNF675, FBXL20, NAPG,
ACSM2B, SMAD4, DLEU1, METTL8, TRMT9B, GOLGA2P5, RC3H1, TAS2R30, USF3, NPFFR1, ATAD2B, HACE1, PCDHA4, ZNF37A, FBXL4, SFXN2, MGAT4C, PCBD2, ZNF814, PAPOLG, KANSL1L, REPS2, ZNF626, THAP6, ANGEL2,
RORA, ZBTB37, ZNF674, ZDHHC15, ACSBG1, SPATA6L, ZNF621, BMS1P1, RGR, FRRS1L, STK3, FBXO24, SLC24A4, PRDM7, DDHD1, TMEM161B, RBM12B, ZNF587, ARL17B, ODF2L, HINFP, ZNF200, LYRM7, KLF8, ZNF556,
BCLAF3, TBL1XR1, CROCCP3, PFN1P2, FAM47E, ADGRG2, ANXA13, PDE12, ZNF519, SHPRH, IKZF3, PRRG4, LHFPL5, GPLD1, SAR1B, GK5, ZNF793, PATL2, TUT4, CD38, MUC20, PHC3, TIGD1, ZNF439, HCAR1,
UBN2, LRRC37BP1, OLA1P3, HLA-L, SFT2D2, ELF2, KCNB1, SACK1F, ZFP14, HAPSTR1, NIBAN3, KIAA2012, L2HGDH, ZNF91, NANOG, MRPS17P1, ZNF780B, FOXN2, STARD9, EYS, ZNF714, POU5F2, CTD-2026D20.3, FGF13, ALG10B,
RREB1, GTF2IRD2, CCDC7, SERPINA10, CTD-2245F17.3, KLHL33, TOGARAM2, OPRM1, LCOR, LCLAT1, SLC4A5, EXOSC6, PGBD4, C2orf81, UGT1A1, METTL21A, FTO, PLEKHA5, BRWD1, IL15, WNT2B, MTRFR, AP3B2, SPIB, N4BP2,
MORC3, C3orf62, ZNF527, ERVW-1, GPR83, CYB5R4, KIAA0825, KMT2C, POC1B, KCNA7, ANKRD20A19P, SH2D3A, C12orf76, ZNF665, LRIG2, RP11-153M7.3, TIMM23B, ZNF101, TMEM67, HOOK3, INTS6, OMG, DNAL1, ZNF660, ACAP1,
POLR1HASP, SYT15, UBE3D, AKR1B15, MAP3K13, STK33, PPP2R2B, TTC34, KYNU, ATXN7, LINC02898, ZNF548, APOL4, RDH16, CLEC4E, GALR1, ZBTB44, ZKSCAN3, RP11-124L9.2, SSBP2, CYP4F8, PPM1A, ARID2, TRIM73, BBIP1
